microRNA set: GO0045907 positive regulation of vasoconstriction
Species: Homo sapiens
Database: miEAA, miRWalk GO mature

microRNAs (74):
- hsa-let-7a-5p
- hsa-let-7b-5p
- hsa-let-7c-5p
- hsa-let-7e-5p
- hsa-miR-1-3p
- hsa-miR-100-5p
- hsa-miR-101-3p
- hsa-miR-103a-3p
- hsa-miR-124-3p
- hsa-miR-1256
- hsa-miR-128-3p
- hsa-miR-1301-3p
- hsa-miR-132-3p
- hsa-miR-137-3p
- hsa-miR-138-5p
- hsa-miR-141-3p
- hsa-miR-143-3p
- hsa-miR-146b-5p
- hsa-miR-149-5p
- hsa-miR-155-5p
- hsa-miR-16-5p
- hsa-miR-17-3p
- hsa-miR-17-5p
- hsa-miR-181a-5p
- hsa-miR-186-5p
- hsa-miR-18a-3p
- hsa-miR-1908-5p
- hsa-miR-192-5p
- hsa-miR-193b-3p
- hsa-miR-196a-5p
- hsa-miR-196b-5p
- hsa-miR-199a-5p
- hsa-miR-200a-3p
- hsa-miR-200b-3p
- hsa-miR-200c-3p
- hsa-miR-204-5p
- hsa-miR-21-5p
- hsa-miR-221-3p
- hsa-miR-222-3p
- hsa-miR-23b-3p
- hsa-miR-26a-5p
- hsa-miR-26b-5p
- hsa-miR-28-3p
- hsa-miR-296-3p
- hsa-miR-302b-3p
- hsa-miR-30b-5p
- hsa-miR-31-5p
- hsa-miR-320a-3p
- hsa-miR-320c
- hsa-miR-335-5p
- hsa-miR-34b-5p
- hsa-miR-34c-5p
- hsa-miR-361-5p
- hsa-miR-372-3p
- hsa-miR-378a-5p
- hsa-miR-3934-5p
- hsa-miR-423-5p
- hsa-miR-429
- hsa-miR-455-3p
- hsa-miR-484
- hsa-miR-550a-5p
- hsa-miR-615-3p
- hsa-miR-652-3p
- hsa-miR-7-5p
- hsa-miR-708-5p
- hsa-miR-744-5p
- hsa-miR-760
- hsa-miR-766-3p
- hsa-miR-877-3p
- hsa-miR-92a-3p
- hsa-miR-92b-3p
- hsa-miR-98-5p
- hsa-miR-99a-5p
- hsa-miR-99b-3p
